Gene list: ZAPRINAST
Species: Homo sapiens
Database: Harmonizome dataset DGIdb Drug Targets 2026
Link: https://dgidb.org/results?searchType=drug&searchTerms=ZAPRINAST
Set type: drug
Association: protein-drug associations by data aggregation and curation
Measurement: association by data aggregation

Genes (12):
MPC2, MPC1L, GPR35, PDE9A, USP2, PDE5A, HIF1A, ALOX15, HPGD, ALDH1A1, CYP1A2, EHMT2
